Organism: Caenorhabditis elegans
Source: WormBase phenotype annotations

Genes whose perturbation gives this phenotype (30):
- osm-1 (Intraflagellar transport protein osm-1): (allele) WBPaper00003680
- osm-5 (Intraflagellar transport protein 88 homolog): (allele) WBPaper00003680
- osm-3 (Osmotic avoidance abnormal protein 3): (allele) WBPaper00028448
- daf-10 (Intraflagellar transport protein 122 homolog): (allele) WBPaper00003680
- klp-11 (Kinesin-like protein): (allele) WBPaper00028448
- osm-6 (Intraflagellar transport protein 52 C-terminal domain-containing protein): (allele) WBPaper00003680
- cod-5: (allele) WBPaper00053313
- klp-6 (Kinesin-like protein): (allele) WB:WBVar00600718
- tps-2 (Alpha,alpha-trehalose-phosphate synthase;Trehalose-6-phosphate phosphatase C-terminal domain-containing protein): (allele) WB:WBVar00250674
- tax-6 (Serine/threonine-protein phosphatase 2B catalytic subunit): (allele) WBPaper00027106
- nphp-4 (uncharacterized protein): (RNAi) WBPaper00025119
- F20C5.11 (uncharacterized protein): (allele) WBPaper00028448
- cod-14: (allele) WBPaper00053312
- kap-1 (Kinesin-associated protein): (allele) WBPaper00028448
- cod-13: (allele) WBPaper00053312
- cil-7 (CILiary localization): (allele) WBPaper00046900
- daf-19 (RFX-like transcription factor daf-19): (allele) WBPaper00037652
- egl-14: (allele) WB:WBVar00089597
- che-3 (Cytoplasmic dynein 2 heavy chain 1): (allele) WBPaper00003680
- cod-12: (allele) WBPaper00053312
- dgk-1 (Diacylglycerol kinase): (allele) WBPaper00053312
- cod-15: (allele) WBPaper00053312
- egl-46 (Transcription factor egl-46): (allele) WBPaper00006247
- pkd-2 (Polycystin-2): (allele) WBPaper00004854; (allele) WBPaper00053312
- lov-1: (allele) WBPaper00003680
- lov-3: (allele) WBPaper00053312
- kin-10 (Casein kinase II subunit beta): (RNAi) WBPaper00027106
- nphp-1 (Nephrocystin-1-like protein): (RNAi) WBPaper00025119
- arl-3 (ADP-ribosylation factor-like protein 3): (allele) WB:WBVar00250674
- kin-3 (Casein kinase II subunit alpha): (RNAi) WBPaper00027106

Phenotype: vulva location variant
Any variation in the male's ability to locate his partner's vulva when backing along the ventral side of the partner during mating compared to control. In C. elegans the male stops at the vulva, coordinates his movements to the hermaphrodite's, and positions his tail precisely over the vulva so that he may insert his spicules and ejaculate.
Identifier: WBPhenotype:0000649
Parent terms: is a post hermaphrodite contact variant
Child terms with annotated genes: approximate vulval location variant (1)
